Progenitor cells, Embryos
Danio rerio, singleCellBase

Subtypes: Retinal progenitor cells
Papers: A single-cell transcriptome atlas for zebrafish development
Tissue: Embryos

Markers, PMID 31782996 (2):
- col15a1b (collagen, type XV, alpha 1b)
- vsx2 (visual system homeobox 2)
